Organism: Homo sapiens
Source: ChEA3 tissue library, hematopoietic
Content: genes co-expressed with the factor in samples of this tissue

Co-expressed genes (300):
BARX1, DLX5, ZIC2, HOXA13, ONECUT2, UQCRFS1P2, EEF1A1P5, KCNQ3, ASS1, RET, CTD-3074O7.7, ANXA4, FLRT1, LGR4, FIBCD1, PPP1R27, HMX3, DLX1, HMX2, NTSR1, PRELID2P1, HS6ST2, CHST4, OR1F1, AHRR,
GLO1, GJA3, WNT7B, CYP4F34P, TFAP2A, EPB41L3, PDLIM1, PABPC1, EEF2, PLPPR3, NEUROG3, WBP1LP2, NKX2-2, ASPNAT, PSAT1, EPOP, DMRTA2, RP11-506K19.1, WNT6, ALDH1L2, RP11-350O14.18, OTX1, DUSP5P1, RP11-201K10.3, NKX2-4,
BMI1, JPH2, BHLHE22, TSKS, HCN2, DLX4, TP73, UBE2SP1, RP11-805F19.4, UBL4B, SPATA31F3, MRPL50P2, TOMM20, VARS1, RP11-641D5.1, PRDM13, PTPRN2, RP11-108F13.2, CERS1, SDC2, RPL41P2, KIRREL2, SHMT2, UBA2, RP11-159J3.1,
CH507-9B2.4, XPOT, SHOX2, IRX3, FKBP8, NKD2, RPS2, FOXA1, AGT, CDKN2C, RPL4, OR6L2P, RPL13AP5, AC234582.2, DDIT4, CBX8, HMGA1P1, NXF3, CTB-63M22.1, RPP25, FSTL5, COL9A2, BAG6, BOP1, ABHD17AP6,
CDC20, RPS23P8, PCSK9, RP11-752P2.2, NDFIP2, SSBP4, SSR3, SATB2, CAMSAP3, WNT10B, KRT33A, CTD-2530H12.5, OPLAH, CD70, DACH1, CKS1BP3, SCD, TPT1P11, LDHAP3, UBE2SP2, AP001342.1, RBM42, LONP1, MTCO1P42, RNASEH1P1,
SREBF1, E2F6P1, RP11-59K5.1, CHERP, TMEM54, XAGE1B, RP11-350J20.9, PHACTR3, UBA52, RP11-326I11.1, DHX37, PODXL2, GDF1, MAGEA4, C1QBP, RPS9, PTGES3, RPL6, GRIN2D, PACSIN3, CYC1, PDCD2, GMPS, LPCAT1, MED25,
ICAM5, KCNF1, AMH, GPR20, CICP16, BEX1, CCNO, SEMA3G, SLC7A2, IPO7, HOXC4, KRT1, PRRC2A, CEBPA, LINC03040, GIPC3, PSPC1P2, NPM3, RPS24, PGAM1, AARS1, RUMY3, YIF1B, FOXP4, MARVELD1,
CICP13, SCRIB, MTHFD1L, RPS16, KCNN2, DDX21, KCNS1, PTBP1, FCAMR, IPO4, NUTM2E, AK2, DLL1, YBX1, MAGEA2, HMGN2P6, CDC34, CDKN2A, KHSRP, CARM1, HOXA11, APOC2, ACTN4, PTP4A3, ACTG1,
SLC4A11, ARMC10P1, TTLL12, DDX54, MTSS2, RAVER1, AC104073.1, LRPPRC, HSPA8P9, SF3A2, AP1S1, STAC3, CA8, LDHAP7, ECM1, PLK1, COL18A1, MYC, TRAP1, UPF1, SLC25A3, ARHGEF2, RP11-760D2.10, UNC93B1, EPRS1,
HMGN2P3, RPL7L1, EPB41L2, CLUH, PYGL, HMGA1, PCDHGC5, MAGEA2B, SLC1A5, EIF4G1, OVOL1, UBE2M, EIF4A1, NOC2L, OSR2, WDR5, TPT1, TMCC2, SOBP, KIF2C, RPL39P5, ZBTB12, RCOR2, GATAD2A, ABCB10,
FBL, RPL8, DAZAP1, SLC6A8, ISM1, POU3F2, HOMER3, RPSA, RPS6KA1, TBX20, SH3BP5L, ATXN10, HSP90AB2P, SMC4, NSUN2, SIX2, FOXO4, SNX3, RPSAP53, NOP14, ATAD3A, SIX5, RP1-273G13.1, SLC19A1, KLHDC3,
REEP6, IGF2R, MYADML2, RPL12P38, PPP1CC, NLN, GJD3, RAN, NPM1P23, SLC29A2, CKB, GS1-184P14.2, SERBP1, TOMM40, CDT1, ATP13A1, EIF4BP7, ESYT1, LAPTM4B, SMTNL2, RP11-471G13.5, EEF1A1P1, GARS1, HIGD1AP1, CCT8

Transcription factor: SP9 (Sp9 transcription factor)
